GO term: negative regulation of protein binding
Species: Xenopus laevis
Database: Gene Ontology annotations
Description: Any process that stops, prevents, or reduces the frequency, rate or extent of protein binding.
Identifier: GO:0032091
Synonyms: down regulation of protein binding; down-regulation of protein binding; downregulation of protein binding
Parent terms: is a regulation of protein binding; is a negative regulation of binding
Aspect: biological process
Evidence codes: ISS sequence or structural similarity

Genes annotated directly (1):
- gtf2f1.L (general transcription factor IIF subunit 1 L homeolog): acts upstream of or within, ISS
